MP:0011089 perinatal lethality, complete penetrance
Mus musculus, Enrichr library MGI Mammalian Phenotype 2017

Set type: genes associated with a phenotype

Genes (217):
Fgfr2, Nkx3-2, Wdpcp, Nr5a1, Fezf1, Chat, Mafb, PCDHG, Lox, Spop, Ret, Neurod1, Agrn, Pknox1, Hs2st1, Fgf9, Ywhae, Hlx, Ctnnb1, Pkd1, Pax2, Apaf1, Crb3, Sod2, Sox11,
Hes1, Pthlh, Nog, Stim1, Pitx1, Arhgap5, Myo5b, Lrp2, Chst14, Mapk8ip3, Lmx1b, Ciapin1, Notch2, Gli2, Hat1, Evc, Nup50, Luzp1, Lhx4, Rfx4, Scn9a, Ube2l3, Hectd1, Ackr3, Wdfy3,
Rfng, G3bp1, Atp7a, Rspo2, Polb, Cacnb1, Foxg1, Fstl1, Stat3, Hoxa3, Dnase2a, Nuak1, Nedd4, Jag2, Jarid2, Ep300, Mecom, Dlx5, Znrf3, Qki, Nr3c1, Rxra, Cc2d1a, Robo3, En1,
Edn1, Hic1, Lbx1, Rpgrip1l, Dmrt2, Ryr1, Ndst1, Cited2, Arhgap35, Grhl3, Nabp2, Prdm16, Scrib, Mia3, Pros1, Lgr5, Nodal, Dhrs3, Tapt1, Zic2, Dll1, Tpt1, Sox10, Dchs1, Crim1,
Kmt2a, Sfn, Pou4f1, Pax3, Vangl2, Fgf10, Sc5d, Dlx6, Gbe1, Chuk, Erbb3, Sucla2, Kdm6a, Meg3, Tor1a, Six3, Lhx1, Cyp26b1, Lrp6, Ski, Tyr, Hbb, Kmt2c, Gad1, Usp14,
Slc32a1, Cxcr4, Egfr, Tfpi, Ripk4, Oga, Kit, Irf6, Tor1aip1, Col2a1, Celsr1, Chrd, Pth1r, Bmp4, Pnn, Col1a2, Orai1, Gja1, Kat6a, Larp7, Birc6, Cacna1s, Nup98, Itgb4, Jmjd6,
Efemp2, Ntn1, Uncx, Kras, Ift172, Morf4l1, Shh, Gfra1, Nfat5, Synj1, Proc, Tyrp1, Phc1, Lgr4, Fgfr3, Adam17, Wt1, Adgra2, Tie1, Trio, Apc, Lrp4, Hesx1, Pdgfb, Ptges3,
Gba1, Nell1, Nxn, Kmt2b, Htt, Erbb2, Gli3, Mn1, Robo2, Robo1, Hoxa1, Sp8, Evc2, Neo1, Pdpk1, Cyp26a1, Tfap2a, Grin1, Psen1, Lrp1, Kitl, Six1, Crk, Shroom3, Ptk7,
Pax6, Nr2f1, Lmo4, Cntfr, Satb2, Pygo2, Stxbp3, Vegfa, Ror2, Foxc2, Neurog2, Scn4a, Cdk5, Fgf18, Itga6, Rapsn, Pik3r1
